ENTHD1 (Homo sapiens): relations recorded in curated interaction databases

ENTHD1 interacts with AGGF1 (BioGRID) [PMID 33961781]; BLOC1S3 (BioGRID) [PMID 33961781]; C1orf226 (BioGRID) [PMID 33961781]; CEP250 (BioGRID) [PMID 33961781]; CEP55 (BioGRID) [PMID 33961781]; DTNA (BioGRID) [PMID 33961781]; HADHA (IntAct/BioGRID) [PMID 30021884]; KLC4 (BioGRID) [PMID 33961781]; LRRC45 (BioGRID) [PMID 33961781]; NOS1AP (BioGRID) [PMID 33961781]; PLEKHH2 (BioGRID) [PMID 33961781]; REPS1 (BioGRID) [PMID 33961781]; SASS6 (BioGRID) [PMID 33961781]; SMTNL2 (BioGRID) [PMID 33961781]; SNAPIN (IntAct/BioGRID) [PMID 32296183, 33961781]; TRIOBP (BioGRID) [PMID 33961781]; TXLNA (BioGRID) [PMID 33961781]; TXLNG (BioGRID) [PMID 33961781]; UACA (BioGRID) [PMID 33961781]; VPS53 (BioGRID) [PMID 33961781]; ZMYM6 (BioGRID) [PMID 33961781].